# WP_ANK2_PATHWAY_IN_EPILEPSY_DEVELOPMENT

Organism: Homo sapiens
Source: MSigDB 2026.2.Hs, WikiPathways

ANK2 pathway in epilepsy development

Members (24):
ANK2, ANK3, ATF4, ATF6, BRSK1, BRSK2, CSNK2A1, CSNK2A2, CSNK2B, DDIT3, DNM1L, EIF2A, EIF2AK3, KCNQ2, L1CAM, MAPT, PRICKLE1, PRRT2, SCN2A, SCN5A, SEMA3A, SNAP25, SPTAN1, SPTBN4

Exact source: WP5557
